Transcription factor: ZFP28 (ZFP28 zinc finger protein)
Species: Homo sapiens
Database: ChEA3 tissue library, adipose
Content: genes co-expressed with the factor in samples of this tissue

Co-expressed genes (300):
GUF1 OSBPL11 RNF125 BAG5 MOSPD2 ACER3 STYX ACLY OCRL TCAIM SLC67A2 PDSS2 GFPT1 PPTC7 DIXDC1 USO1 ATL2 DBT LBHD1 KLHL20 ABCB10 VEZT GFM1 TMLHE TXLNG
CLPX AKAP5 ME1 TIGD7 HMGCS1 DCTN4 PRXL2A LYRM7 TMED5 MIEF1 IBTK ABHD10 SYN2 AGK FASTKD2 RIMOC1 QRSL1 HADHA TOMM70 ETFDH PTCD2 UHMK1 SLC9A6 BCKDHB PREPL
GPR180 KYAT3 FAM217B RP11-777F6.3 ZNF354A NRDC GPAM PLEKHA8P1 PANK1 RNF170 ZMYM5 LZIC KIF21A NDUFS1 RAVER2 DTWD2 THAP6 CHCHD7 PLA2G12A PDCD6IP AK4 CA5B COX15 CYCS HSDL2
PRORP FNBP1P1 MOGAT1 STAR DNAJC24 LNPK NRCAM SCRN3 ARMC8 ZNF189 AASDH UBQLN1 STK39 RBBP9 SLC25A13 LMBRD2 GBE1 APPBP2 HSD17B4 CLCC1 ZHX1 IARS2 LYRM2 ZNF770 RHOT1
RAB19 ASH2L MTRF1 HFE IDI1 HADHB FBXO28 ZNF260 POLR2B YIPF6 SCAMP5 NDUFAF7 F5 PDE3B UBE4A RMND1 MVD PTCD3 LIMS1 ATMIN MMUT POLK TMEM135 LACTB2 LDAH
ZNF195 MRPL19 PTPDC1 DNAJC28 TEFM RPE TRAPPC13 FIG4 SLC30A6 FERRY3 UBR3 TSNAX ZNF776 LRPPRC SELENOI FAR2 DHTKD1 CACUL1 COA7 SLC7A6 STOM GTPBP10 UPRT ZYG11B GATC
TRMT10C CCSER2 CLMN PDHX HSD17B12 RANBP6 LIAS C5orf22 AKAP10 ZNF155 AGPS RNMT AFG1L AFG3L2 MRPL30 HOMEZ MIA3 ACAT2 ADIPOQ PDK1 MTIF2 HIBCH ZNF597 INTS2 BPNT2
THNSL1 TMTC2 MIB1 MRPL50 PNPLA8 GIPR HMGCR IDH1 VN1R83P RBAK GNE SCARB2 MBLAC2 DLD MTFR1 NSDHL CDH22 OPA1 ARL6 YME1L1 ZNF117 PIK3C2A ECHDC1 TRIM24 GPATCH11
HLTF TUBGCP5 ALDH3B2 MTMR10 ACAA2 POT1 ZNF606 SOWAHC ZBTB24 RPRD1A KLHL10 AOC2 FEM1C LPCAT3 MME PNPLA3 SAXO6 TNPO3 ATAD1 IMMT ACAD11 OSGEPL1 CH507-236L23.4 ZNF45 SLC30A9
RP11-155G14.5 ATR ARHGAP20 MANEA CBR4 VANGL1 FPGT SCML1 ACSS2 UMODL1 XPO4 ACADM GRPEL2 KPNA1 CDC40 RP1 DLAT NECAP1 ERLIN2 MKRN2 TRPM8 DCAF17 ZNF106 ALDH1B1 JADE3
PUS10 OTUD6B LTV1 MPHOSPH9 CETN2 KRT79 COIL ZNF880 CLCN3 SLC25A46 NANOGP3 LRRC58 MICU2 LRBA TMED8 DARS2 ATE1 PRKAR2A USP47 ZNF589 PMS2 VKORC1L1 ZNF280C ZNF491 CPNE3
KBTBD6 SPRTN HEATR5B RAB33B MRPL35 ITIH1 SORT1 TFAM ZNF134 EHBP1 AP1G1 SUPV3L1 HELQ MAPDA CCDC126 DERL1 KCNAB1 SLC66A1LP RRN3 TMEM167A POLR3B PEX19 SLC16A14 TMEM184C LYPLA1
